congenital muscular dystrophy-dystroglycanopathy type A5
Mus musculus, Alliance of Genome Resources disease annotations

A congenital muscular dystrophy-dystroglycanopathy type A that has material basis in homozygous or compound heterozygous mutation in FKRP on 19q13.32.

Identifier: DOID:0111241
Synonyms: congenital muscular dystrophy-dystroglycanopathy with brain and eye anomalies type A5; MDDGA5; muscular dystrophy-dystroglycanopathy (congenital with brain and eye anomalies), type A, 5; Walker-Warburg syndrome or muscle-eye-brain disease, FKRP-related
Parent terms: is a congenital muscular dystrophy-dystroglycanopathy type A
Evidence codes: IEA electronic annotation

Associated genes (1):
- Fkrp (fukutin related protein): implicated via orthology, IEA based on FKRP (Hsa)
